Mesenchymal progenitor cell, Bone
Homo sapiens, CellMarker 2.0

Cell Ontology: CL:0000134
Papers: Prospective isolation of murine and human bone marrow mesenchymal stem cells based on surface markers. Stem cells international 2013 (PMID 23766770) | Direct contribution of skeletal muscle mesenchymal progenitors to bone repair. Nature communications 2021 (PMID 34001878)
Tissue: Bone
Condition: normal

Marker genes (4):
- CSPG4 (chondroitin sulfate proteoglycan 4): reported as NG2; experiment (PMID 34001878)
- ITGB1 (integrin subunit beta 1): reported as CD29; experiment (PMID 34001878)
- MCAM (melanoma cell adhesion molecule): reported as CD146; experiment (PMID 23766770)
- PDGFRB (platelet derived growth factor receptor beta): reported as PDGFR; experiment (PMID 34001878)
